embryonic cleavage (GO:0040016)
Drosophila melanogaster, FlyEnrichr library GO Biological Process GeneRIF

Set type: genes linked to the term through PubMed papers that mention both

Genes (10):
192347 asf1 cnn dunk Gen Hira polo spg sqh Tudor-SN
